MXD4 (MAX dimerization protein 4) (part 3 of 3)
Homo sapiens, GTRD 20.06

Method: at least one ChIP-seq meta-cluster of the factor in the promoter, -1000 to +100 bp from the transcription start site

Bound genes, continued:
MAT1A, PSMB7, ENSG00000215483, USF2, EIF3D, MAP2K1, ZNF439, BID, ENSG00000204709, NUCLEOLIN, ARL6IP1, ENSG00000272524, MBOAT7, ENSG00000236008, LONRF1, FTL, DRAM2, NXF1, IBA57-DT, DHX30, PTPRN2, PVT1, PIP5K1A, TATDN1, RPL18,
RGS12, LINC03064, SGF29, ANXA2, RRBP1, SCARB2, GOLGA8A, ZDHHC7, P3H2-AS1, KBTBD7, SAT2, DDB1, LOC105370103, TBC1D31, ENSG00000264300, ATG16L1, PPP1CA, ZNFX1, ATG13, POLR2K, NR2C2AP, GADD45B, TCEA1, TMED10, RITA1,
TRAPPC2L, COPS6, PCNA, FAM228B, ETFDH, PFDN5, SMG1P3, CKAP2, SLC3A2, ENSG00000226900, ACTR3, BARD1, AC005696.1, NF2, WNT2B, H4C8, PPP1R35, PRMT6, LZTR1, VSIG10, BLOC1S6, ZFAND2A-DT, DGKZ, ENSG00000272556, MYOM3,
ARMC10, CNIH2, FAM227B, PAH, RPL23AP8, ENSG00000259943, RNU6-92P, FUT8, PRMT3, DRG2, SSTR5-AS1, DGAT2, PCSK1, PRCP, ZNF606-AS1, TMEM220, MYADM, OPA1, MBOAT1, ENSG00000266929, MAX, GLCE, CNOT8, PHC3, DGKG,
MTCO3P12, LSM12, R3HCC1, TRMT1, ZNF213-AS1, MIR5707, CENPO, AC017104.3, C3orf52, AL359397.1, C1orf159, ATXN2L, ENSG00000263293, SCRIB, NOL4L, ATP5F1D, MINK1, ZNF92, ASL, TIPRL, MKRN2, CTNNA1, MED4, ZNF773, MAPKAP1,
CUEDC2, CENPS, ADSL, DLK1, DGCR8, GON7, ENSG00000277142, NXT2, ALKBH5, SNAPC2, SRSF2, ENSG00000260927, UFSP2, STN1, MRPS10, SPATA24, ANKAR, CRYZL2P, NDUFB1, TRIM52, SEMA4C, BTBD1, PRKCQ, STK25, ZNF142,
ENSG00000255585, DHX15, NDUFAF7, AKAP10, NEURL2, AP003119.3, HABP4, PPP4R3B, PON3, SLC2A8, AF129075.2, EPS15, TTC12, HSP90AA1, UBALD1, ANKRD54, LOC124902280, IQCB1, SLC67A2, EIF2B5, MCTS2, UBTF, ENSG00000203761, UBE2Q1, EHD4,
ATRN, ING5, PYROXD2, TMEM258, RCHY1, OAZ2, PDE7A, MYC, WEE2-AS1, BTAF1, RALGAPA1P1, UQCR10, ENSG00000281311, MBTPS2, DHX8, SACK1G, SLC1A5, HDLBP, POLN, DGLUCY, GLUL, PPM1A, LRRC61, ENSG00000230185, ENSG00000262801,
RDM1P5, CDC16, ENSG00000230647, SNX17, DOLPP1, SEMA3G, DHRS4L2, FKBP4, SULT1A1, RALBP1, PURG, FANCM, ERLIN2, CMC1, DENND6A, SUN3, UBXN2B, ADAM29, NDST1, HMMR, RNU5B-1, AC133919.2, MICAL3, CRIM1, AK6,
PNPT1, RHOF, RBM33-DT, AC138932.2, UCK1, ENSG00000274086, SLC2A4, ENSG00000233825, ENSG00000260742, KHDC4, ACE2, ARHGEF3, WDR26, AC008735.2, LIN54, SLC7A7, MIR7-3HG, PDZD7, WDFY3-AS2, UFD1, TDRD3, RNF128, MIR22HG, DVL2, REST,
TIAL1, ENSG00000261886, FAT1, ZNF638, SLC33A1, GINS1, ENSG00000229155, C11orf52, RUSF1, AC011468.5, ZNF714, MIR638, GNAI2, GAK, NT5DC3, ENSG00000224786, SDAD1, UXS1, ENSG00000238287, FAM219B, ENSG00000267314, SRP19, RRM1, AGFG1, TRMT1L,
TPRG1L, MAPK1IP1L, GSR, ZBBX, TOMM22, TRA2B, ABCF1, HSD17B4, SP7, SNX1, TTC7A, PKMYT1, TMED8, MPDU1-AS1, BRMS1, RTN4R, PIAS2, RNMT, TRIM35, MEN1, ENSG00000258704, RBM33, MCRIP2, SH3BGR, RNF111,
AC007405.3, SELENOM, SLC16A6, RGS5, MIR194-2HG, MED30, ENSG00000259579, UCKL1, SLC51B, SNHG4, ECHDC1, TONSL, GRPEL2, DGAT1, POLR3E, SLC5A9, ENSG00000274430, HEATR5A, CNTD1, SLC19A2, CLN6, SRRM1, IPO7, ENSG00000261514, METAP1,
NDRG3, SNRPA1-DT, CRBN, CCDC28A, SPICE1, KLLN, ENDOG, AC016405.2, CAPN15, GPER1, ZNF468, LOC124900399, PNP, PFKFB2, WFS1, H2BC17, EIF4A1, APOA2, MIEF1, GNG4, DTX4, CCR10, UBXN7, EEA1, NOXA1,
NDUFC1, PTK2B, SFPQ, LYRM2, RBAK-RBAKDN, ENSG00000264488, TRPM4, ATOSB, MICAL2, PCDH9, DNM2, RNF216P1, DPP3, COPS7B, BCL2L2-PABPN1, ENSG00000260729, SMARCAD1-DT, SNHG19, RAD54L, URB1, RAD51C, ENSG00000279140, RPL38, CAMK1, ENSG00000280233,
ADAM17, AC145207.7, ENSG00000259353, ZBTB9, DUS3L, ENSG00000226419, CFAP74, ENSG00000254233, ZNF827, MMACHC, CDCA2, ZSCAN12, MSL1, ACSS2, CKLF-CMTM1, NPRL2, TAFAZZIN, TBX10, GBA2, FAM171A2, VMAC, FBF1, SLC9A6, IMPA2, LINC01607,
SYNPR, PIP4K2C, SERPINE1, AL137060.3, NUDT7, ILF3-DT, AL356652.1, ILKAP, FAM110A, PFKFB3, OGFR, AP001107.3, DYNLT3, METTL8, IQCH, ENSG00000231856, CA5A, ADAT2, TIGD5, FEN1, AC005342.1, NFXL1, LINC03100, ANKRD24, LONP2,
RPL36, POLR3D, BICD1, DHCR7, MIR320A, ZNF892, ENSG00000278013, CNKSR3, TIMM10, RBL1, TGFBI, EPHA5, TTF2, TRMT61B, RNASEK-C17orf49, ENSG00000271855, ENSG00000197912, LOC124904154, ENSG00000237753, VPS18, NRIP1, PXT1, NHP2, ZNF184, TNPO1,
TRMT44, NUF2, SNX25, NBAS, PMS2CL, BBS12, SRPRB, AMBP, H1-10, RTEL1, NECAB3, C1orf35, DNAH2, BCL7B, MRPS2, KLHL18, CATSPERD, SLC22A4, CUL3, ICE1, AGAP3, NOP16, P2RX4, MROCKI, ZNHIT3,
GARS1, ZNF263, AGMAT, TBC1D25, ENSG00000280331, RNF114, ACADSB, BMP1, ZNF510, HECTD4, DNAI7, RNU6-728P, EPN1, RNASE4, SLC31A1, CDK4, PDCD6, GEMIN6, UQCC4, NSMCE4A, RNU5A-1, PRLHR, FADS2, ENSG00000273154, ICAM4-AS1,
LMBRD2, ERBIN, STIP1, CEP55, ENSG00000227492, KCNB1, KYAT1, ENSG00000214369, EME1, SRARP, ENSG00000248161, HYOU1, SCAF11, CYTH1, FDXR, LINC03146, ENSG00000271099, CHP1, MC5R, ENSG00000272384, MAGI1, CRYBB2P1, NEMP2-DT, AL139384.2, ABCD1,
ALKBH8, CRYM, NDUFAF6, SEC11C, MIR3913-1, LINC01703, MCPH1, SELENOT, SSBP1, SMC2, OTUD7B, ENSG00000244879, TIMM8B, UBR2, NDUFA3, ARL14EP, ERLEC1, INTS5, RRM2, MRPL16, C6orf62, CCDC107, SF3A3, CAPRIN1, MAP2K2,
MNT, KIF20B, WWC1, ENSG00000182621, SCG3, MIR3188, MFN2, TSKU, CCDC92, RIPK2, DAGLB, TET3, LRRC37A5P, LINC01409, UEVLD, CYB5R4, ENSG00000242073, C19orf53, LINC01970, UBAP2L, TUBGCP3, ENSG00000197943, YIF1B, ACOT8, ENSG00000262728,
PLXDC1, SYNDIG1L, ELP3, MAGOH-DT, CIAO2B, LNP1, DNMT3B, NFKBID, TMX1, ZNF333, LINC00921, POLE3, ENSG00000273184, FBXW8, RAB2A, FAAP24, UCHL5, RHOBTB2, TMEM208, SNORD25, MIMS1, GFI1, E2F3, ARHGEF17-AS1, FBXO42,
CACUL1, ACTN1-DT, PRADC1, ENSG00000283196, UBA52, ENSG00000249740, ENSG00000228839, EIF3A, MRRF, PRRC2A, PTBP1, DPAGT1, MAP3K7, NQO1-DT, ZNF891, ZKSCAN8, PSMB4, CDYL, APMAP, PDK3, KLHDC4, PKM, ENSG00000197099, AUP1, DYNC1LI2-DT,
SLC2A9-AS1, ENSG00000235010, PPP6C, TMEM68, PPIL2, LETMD1, SCARNA16, CLPB, AC084125.1, ENSG00000251396, NAT9, SUGT1, ENSG00000214646, MTMR10, WASL-DT, MON1A, PIK3R1, HBS1L, LOC101928565, CCNP, EIF4ENIF1, TBC1D15, PPAN, SNAI1, PWP2,
ENSG00000255254, SPOUT1, VPS39, GGT7, RHEBL1, USP8, PDIA3, AC010487.3, PFKFB3-AS1, SPATA17, PHLDA1, GOLGA1, BOD1, BRD3, VPS37C, PYCR2, AP1AR, ARID3B, DNAI1, MYO9B, IPO9-AS1, ABHD16A, ENSG00000258384, MAU2, LSM14A,
PRPF40B, RUNDC1, SLC38A9, WDR6, ICE2, FOXN3, AP1M2, ENSG00000228201, CHCT1, HPD, METAP1D, CCNY, CCDC86, CFL1, DDX27, FAM86B3P, ZNF10, ANXA4, RPP38-DT, PIGK, BMI1, FBXO34-AS1, RNA5SP477, TM7SF2, ETFRF1,
ARL4D, SNORD13, AC008738.1, TMEM51-AS1, ADAM22, H3C9P, LOC100996660, TNRC6B, LOC124904795, RPF2, CUL5, TTLL9, NME1, ENSG00000261067, LACTB2, AC067930.1, AGPS-DT, MT1X, ZNF749, TSPAN9, MTA3, SAT1, TPPP, PARPBP, WHR1,
C12orf57, TMEM82, POM121C, LRIG2-DT, CEP290, IL7, CHPT1, XKR9, RAB3IL1, SYT4, ENTPD1-AS1, MALT1, THAP5, FZD5, STAU2, PARK7, ENSG00000242198, GLYR1, TRIM5, DEDD, RPL22L1, GDF15, MKS1, NOL7, NDUFAF1,
ZNF292, DZIP3, NUP155, SH3KBP1, CREB3, EZH1, GTF2IP4, DISP2, SLC1A4, SH3BP2, RAB4A-AS1, AC254629.1, PNO1, KARS1, P2RY2, CEP44, VWA8-AS1, OIP5, ENSG00000261348, ENSG00000229666, WAPL, IMP4, PKLR, ENSG00000224916, CERS6,
PLIN4, MAPK11, SH3D19, HSCB, CLDND1, BAP1, B4GALT2, SAE1, KHDRBS3, TMEM184A, CLDN15, C17orf75, SH2D5, RNF41, SLC29A1, RPE, PTMS, AL356488.2, ETHE1, PRELID3A, VIP, ENSG00000271284, SLC43A1, PAFAH1B2, RGS9,
ZNF425, DRC9, ARHGAP22, ZNF567, COMMD9, MYO1E, MRPL55, REPS1, RTKN, MTERF4, MARK2, C1orf210, AL445490.1, ENSG00000238290, NABP1, LTBR, ADSS1, TIPIN, VPS35, SETD4, MXD3, CHM, AUNIP, FAM13A, LRPPRC,
LMBR1, AL365436.2, HEATR1, ENSG00000272752, TIGAR, MVB12B, DDX31, PPIH, ENSG00000215067, RRP7A, IL18R1, KITLG, CEP83, TMEM39B, PSMD5, TSPAN4, CKMT2-AS1, TMEM44, INPP5K, RNA5SP283, ATP13A3, OAT, LOC100128362, MIR4664, MAPK8IP1,
SCRT1, CENPA, APBB2, GTF3C6, P2RX6, FPGS, IKBKB, AK4, FANCA, IBA57, AEN, ENSG00000272721, TPI1, RCN1, LRP12, WDR89, AL353708.1, ZNF525, SERPINB6, DLST, ERI3, TEDC1, PES1, CDK6-AS1, DBN1,
NCKAP5L, GRK4, KCTD7, ACTG1, ENSG00000248503, ENSG00000259235, RASA1, TCTA, ENSG00000264545, SLC35A4, KLHL20, HSF1, NSUN3, AP4E1, ENSG00000250622, NPRL3, MBD3, GNB1-DT, NHSL3, GORASP1, DDX18, SLC40A1, WDR1, SNHG17, CFAP61,
NAPA, MEIS2, ELL, BOP1, ENSG00000258982, NFIL3, ZNF16, PITPNC1, SRCIN1, PRO1804, AC009560.1, FASTK, SLC39A14, AL355297.2, DDC, PRDM10, FMO5, ENSG00000257135, RPS19BP1, RNF44, AP001160.3, TGIF2-RAB5IF, CAMTA2, TOPBP1, CISH,
KANK4, RPSA, SLC68A1, AL008635.1, ASXL1, NCAPD2, CFAP298-TCP10L, ENSG00000235084, DOCK6, FTO, NCAPH2, HUWE1, AC010205.1, ENSG00000140650, ZNF761, ENSG00000276805, IDH3B, ENSG00000280187, HAGH, RPS6KA5, NR4A3, E2F8, SF3B3, DBNL, FRG1-DT,
CFAP410, AC020659.2, ZNF813, PDLIM2, SLU7, ERCC5, KCTD15, ZNF432, ASPSCR1, MXD4, PCGF1, AL353708.3, C7orf25, MRM3, EXOSC1, ZNF296, SRSF4, STK4, RBM22, NEK2, ENSG00000257433, GID8, PPP1R13L, ELF1, FBXO25,
ENSG00000271335, TMEM147, ENSG00000124224, KAZALD1-DT, MIR7-3, HMGN3, PIGW, PERP, RABGAP1L-DT, PACRG, SECISBP2L, NOP14, CENPW, EIF4B, SMG1P5, ZC3H3, MOV10L1, ANKMY2, IKZF3, EARS2, SCAND3-AS1, CCDC171, FBXL13, SPRYD4, INTS15,
MRPL33, ZSWIM3, AC020931.1, ENSG00000254929, ZNF45, NME6, C19orf38, NPL, EDEM3, TSEN15, ZNF558, ARFGAP2, USP42, STRN, LIN9, SIRAL2, TRMT5, MASTL, RPP40, BAK1, NFE2L2, SDHAF2, TLCD3B, AP3D1, FRS3,
OTULIN, COX11, RASSF7, ADAT1, PMS2P3, AC090360.1, FAM107B, WAS, HUS1, TMEM123, AC010654.1, LIME1, NT5C3B, RPTOR, LSG1, ADCK5, HLF, L3MBTL4, NMBR, SRPK1, LIG3, LAMB1, IRAG1-AS1, RSL24D1, MAML3,
LIN28B-AS1, TXLNA, MINDY2-DT, ENSG00000268790, INIP, SCG2, RHOT2, SPATA6L, KCNS2, CCDC77, SLC39A13, HEY1, CCDC61, ZNF420, ARFGAP1, RNF145, POLRMT, PLCXD2, LOH12CR2, COX10-DT, ID2, CRNKL1, TPM3P9, SRRD, DNAJB6,
STARD3NL, NOA1, GDAP2, LOC127814295, DNAJC2, DNAJC25-GNG10, ERCC1, SP4, CGRRF1, ENSG00000224093, TM9SF1, ANKS3, SLC9A3-OT1, CAMK2B, ZWILCH, ZNF816-ZNF321P, GET1, SH3YL1, SKA2, RABL6, CADPS2, LINC01623, LINC02363, PDPR2P, DR1,
SNTG1, AREL1, ALKBH4, NOCT, ENSG00000254333, AMOTL2, AL138831.1, PSMA5, STAT3, SKIDA1, GID4, RAB7A, TESC, RRAGA, EPM2A, PPP2R3B, ACBD4, OVCA2, TMEM150A, TSKU-AS1, ZNF517, FGD5-AS1, DPH1, GRK5, INKA2,
KIDINS220, METTL2A, CAMTA1, MLH3, PTPRN, VAV2, IGDCC4, RRP15, ZNF324, SFXN4, CAD, MAP7-AS1, PAXIP1-DT, TMEM39A, HTRA2, SATB2, DNAH10, ECSIT, CDC20, EXOSC5, TRIM33, PPP2R5E, MLXIPL, RAD54B, ACTR6,
CYP24A1, ENSG00000259424, RAB12, ENSG00000271616, NR0B2, ZDHHC16, TPD52L2, GDPGP1, LIPT1, TMEM175, C22orf46P, TMEM14B-DT, PITHD1, ZBTB35, RNF31, MINPP1, IVNS1ABP, TICRR, PTRHD1, PPM1H, PRMT2IP, PLPP5, AP000769.2, AHCY, ZFP91,
TACC3, VTRNA1-3, GPLD1, PGD, TULP4, CEP350, ENSG00000233038, ZNF594-DT, CRLS1, RP9, LZTFL1, CD68, ANKRD20A5P, SNX8, TSC1, SNORA48, ENSG00000268750, RSRC1, PRDX4, MVK, DPY19L3-DT, HINFP, RAB33B, RARA, MPHOSPH6,
GTF2H2C, CDC42EP4, FBXL12, RAB37, HIRA, MSL2, NR2C2, LPAR6, ZNF444, PAXBP1-AS1, FNDC3B, SYNJ2BP-COX16, AC022146.2, ATP5MC1, ZBTB49, ANKRD42, EMG1-1, LTAP1, SOX2-OT, PRKAR2B, TMEM135, CDC50A, KCNH6, GCAT, LDLR,
ZNF483, ARL3, TF, STX8, ZMPSTE24, INTS10, AC009961.1, CEP152, MIEN1, RNF19B, UTP3, ENSG00000223799, HEY2-AS1, WHAMM, C1QL1, RPL7A, PPM1M, FAM114A2, LYRM1, ZBED6, HOMER2, GPALPP1, PAQR8, EAPP, DYRK4,
ENSG00000165121, CCZ1, COIL, MYO19, RBP4, ZMAT5, DCAF13, NEURL4, RN7SL736P, ISY1, AL035427.1, TBP, ENSG00000279306, GPATCH4, ALKBH1, RGS3, SP5, SMPD1, APOO, L3MBTL3, ZNF782, PRUNE1, GALNS, ABCC1, AGK,
NMRAL1, TBL3, SNHG1, DYNC2H1, NIM1K, ISY1-RAB43, CALD1, ENSG00000169093, MYO1B, RNA5SP19, TLK1, BAIAP2, ENSG00000224277, ASAP1, TMEM141, NUS1, FAM86B2, RASAL2, RPL27, ENSG00000215464, ZNF621, MED27, NFKBIB, DOCK8, YIPF2,
INHBE, CTDSP2, SNRNP27, AC011450.1, ZNF791, NDST2, PTPN2, LINC01586, RPS24, CEP170, RN7SL784P, APTX, TMEM198B, HACE1, ENSG00000225442, ATP6V0B, ABHD6, PSMA2, AC098850.2, COMMD6, MTHFD1L, NPHP1, SLC7A2, ENSG00000232098, ENSG00000257303,
ENSG00000196096, AIFM2, PPM1N, SYNRG, PYGO2, ENSG00000236617, PRLR, BYSL, CYB5D2, H2AC17, UBQLN4, SLC4A7, RNF43, FAN1, ROMO1, ACTB, CITED2, HELB, WDR18, CLBA1, FBXO43, SC5D, GPATCH8, KPNA6, RNVU1-19,
EP400P1, PSMG4, AC007637.1, NICOL1, HNRNPUL1, SOCS1, CCNA2, AKT1S1, ZNF615, AC009812.1, ENY2, MRPL20, THUMPD3, ANGEL1, SNX30-DT, RMC1, NOC2L, RAB4A, EHHADH, MYOF, C10orf143, SYNJ2, TRPC7, JPX, BICRAL,
DNAAF3, VPS52, LMCD1, CCDC13, ATL1, AP001062.2, NPTN, SIAH1, ENSG00000257489, AC233992.3, POMGNT1, PDCD6IPP2, YDJC, SUN1, DDX25, RGS11, CMIP, STOML2, TSLIG2, ZNF491, NSMCE3, ENSG00000279283, SNHG21, PFKL, RAB13,
SCAMP5, ENSG00000283515, FAM110B, MBTD1, GART, CHTF18, FAM86B1, ZNF473, ENSG00000229862, DSP-AS1, AL133410.1, PCM1, NAPB, XPO6, SSR4, CDYL-AS1, RTF2, PCMTD2, SPRED2, SCPEP1, CSTB, RAB14, YAP1, LOC124906712, ENSG00000178636,
VEZF1, ALDH4A1, KIAA0513, TASOR2, MIR3178, PPP1R37, CUL7, FAM216A, ENSG00000261574, RN7SL444P, MARCHF2, MGA, CHMP3, GLTPD2, ZNF382, SHMT1, ROM1, SEPTIN7P2, CCDC71, AL445685.1, SPC24, ZNF724, MRPS14, B3GNT3, CRIPTO,
ATR, ZNF696, SMPDL3A, ARPC2, RRP1, PDXDC1, DDX5, EXOSC9, PLCXD1, FOXP1, PDCD5, UBE2G2, NPHP4, CDH15, TMUB1, ACADS, JOSD1, ENSG00000273189, IMPDH2, MARK4, OSBP2, AC018653.1, SNAPC1, SDSL, ASPM,
PDCD2L, EIF2D, PPP1R3E, JSRP1, MARCHF4, VDAC3, ENSG00000260493, JADE1, ENSG00000255517, USP18, CRISPLD2, FOSL2, COL18A1-AS2, UBE3D, YPEL5, TBL1X, ENSG00000228274, ZNF354B, DHX35, MED26, SNX10-AS1, RPL6, PARP10, LINC01775, LIPT2,
ENSG00000261147, PTPN4, ELOVL6, ZNG1F, SSR3, API5, SRA1, ENSG00000256861, SDHAP3, PLD6, ENSG00000258311, ENSG00000258285, MDM4, NUBPL, CTR9, ENSG00000264093, ZNF519, EBAG9, CCDC134, MTA1, COPRS, USP25, SLC22A5, C2orf78, SMAD3,
ENSG00000271119, MIB1, AL451007.2, ABHD8, HES1, LMO7, LAMP3, NPPB, ICAM1, NAF1, EMSY-DT, TMEM33, CFAP184, CAPN10, OXTR, STRADB, CMTM4, ATP6V0D1-DT, TMEM91, BACE1, ENSG00000265758, NPEPPSP1, MIR5093, DYNLL1, THOC2,
SGPP1, MRPS18C, GNAS, FBXL9P, ABLIM1, KLHL28, AC017083.1, R3HDM1, EMC7, LOC124903567, SLC30A6-DT, DIP2C-AS1, FUS, DOP1A, E2F2, FBXO7, CRYZL2P-SEC16B, CHDH, TSR1, ZNF112, DHX40, ARPC3, POLR2B, PPP2R5B, SYTL2,
ENSG00000260018, PRC1, ATP6V0E2, PPAN-P2RY11, STIL, GAN, PUS10, SLC60A2, CTU2, ENSG00000204685, PIK3C3, CPPED1, ETV6, BUD13, MFSD1, AAAS, SPACA9, GNL2, CCNE2, KDM3B, FAM47E-STBD1, C5orf24, PCYOX1L, SCAP, SMIM7,
TRIM8, MBD2, QTGAL, AC025766.1, KIAA1958, DNAJC11, FBLN1, EEF2KMT, KIF23-AS1, PLA2G15, ENSG00000246334, ACTMAP, EFL1, SPTBN4, ENSG00000227775, STX16-NPEPL1, BTD, MRPL22, JRK, MCRS1, SMARCAD1, ENSG00000250387, GCC1, RBAK, PC,
REXO5, ABHD14B, ZNF90, METTL26, RPL4, TRDMT1, EXTL2, STXBP4, NCK1-DT, ZNF605, MIR5091, AC008686.1, SHQ1, EIF5A2, PPP1R1B, TPX2, IGHMBP2, BBOX1, SNORA16A, UBA6-DT, EVI5, ANKRD40, USP40, TMED3, EOGT,
JAGN1, ZCCHC4, WDR90, NAA38, STOM, SERPINA11, ZNF3, TNIP1, RCOR2, IFT38, GCSH, ESYT3, PDE6D, AMPD3, POLM, NFS1, PIP4K2A, METTL2B, SUMF2, CAPZB, ZNRF2, TMA16, HS2ST1, RPLP1, ENSG00000253917,
LIMS1, ORMDL3, MKRN1, CNBP, FRG1, HCN3, TCF19, NKIRAS2, CD274, SLC20A2, AC007881.3, FYTTD1, DGKA, MRPL11, RNVU1-14, FKTN-AS1, FOSL1, QSOX1, ZMYND12, SMYD2, AC019131.1, PTGES3L, Z95114.4, RALGDS, POP5,
ASS1, HECTD3, ADRA1D, ABCB9, LIN28B, PIGO, ZMYND11, CCNC, ENSG00000267110, RBM28, DYNC2I1, CRK, NEUROD4, VGF, RNF24, NIPAL1, SLC7A9, R3HDM2-DT, FGFR1, S100A10, ST6GALNAC6, VTRNA1-1, ENSG00000256950, USP32, BUD23,
ACVR2B-AS1, EIF3J-DT, KIFC2, ANAPC11, ENSG00000279650, CDC42SE1, C10orf95-AS1, SBNO2, ADAMTS6, LINC01270, ALYREF, ENSG00000257878, ENSG00000198948, TMEM248, DCPH1, STAG1, GOLT1B, DHX16, SUMO1, DRAM1, UNKL, RNF213, SMIM12, BCDIN3D, ETS2,
SNRPA, TMA7, ENSG00000188002, GRM1, SP140L, SMG8, PXN-AS1, XRN2, FILIP1L, ARRDC2, DDIAS, SMOC1, CHD9, FAM131A, PIK3IP1, ENSG00000237004, SMIM1, CCDC28A-AS1, TEN1-CDK3, PPP3CB-AS1, CCNB2, MYCBP, ATF6-DT, DENND1C, AC245014.3,
HTR5A, RNU6-992P, EDA2R, ENSG00000249141, GET4, CACNG2, ANO9, PNPLA7, ENHO, ENSG00000215154, PAM16, CCDC183, COMMD2, DMTN, NR6A1, AC079305.1, FIBP, DDX11, CDR2-DT, MEX3C, DCAF11, SLC35F2, SDC2, HK2, P3H3,
MNAT1, ELOA, GK5, PEX26, ARMC6, SECISBP2, PEX10, MRPL43, SLMAP, SLC35E1, RPL9, ENSG00000196295, AL033528.2, SLC67A1, AC073263.2, PROSER1, DNM1, SUPT3H, AMDHD1, ZC3H7A, SIRAL1, SPG21, AC084018.1, P3H2, ENSG00000276089,
SMIM19, CNOT6, ATF4, ENSG00000272894, LINC00216, TK1, CDIP1, NUP205, ZMIZ1, AMER3, RAD23A, ENSG00000267858, RIDA, UBE2Q2P6, SLC27A2, RCBTB1, SRRM3, SMAD3-AS1, IFRD1, PGF, TBCD, CYSTM1, AP2M1, SYS1, ZSCAN9,
COQ7, FOXA1, COPB1, CPSF1, YAF2, ADSS2, UBXN1, RPS4Y1, H1-4, ENSG00000227959, NSD3, SON, FBXO21, SRP54, DDX50, SOCS4, GPN3, RNA5SP60, HSD52, ECE2, RHCE, RHBDF2, ZNF350, GCDH, LAMTOR5-AS1,
DLGAP4-AS1, SPG11, LIG1, WASHC4, UQCR11, TBC1D16, LOC107984851, SHPK, ZKSCAN5, HSD17B1-AS1, CYP2W1, SBDS, DNAH14, CA2, RPLP0, ENSG00000276116, EXOSC3, BSN-DT, SSBP4, RBPJ, PITX1, SDHAP1, AL161772.1, UBE2D4, PTER,
PLA2G4E-AS1, NIT1, LYST, MAPK3, ENOPH1, NOMO1, ENSG00000261215, TEN1, DNAAF1, PIGC, LINC01134, AC106028.2, TRAP1, TMEM116, CRELD2, ZNF7, HPN, SYP, THBS4, PATZ1, DDX55, C10orf88B, TARS3, NOP2, AC134772.1,
GPD1, HLA-C, ZNF268, SDE2, ROCK1, SNHG3, EAF1, UNC80, TRMT2A, APP-DT, TRAF1, AC009403.2, MTAP, ZNF440, TIMM10B, CCDC112, RWDD3, TMEM192, PRNP, CENPS-CORT, ITGB1, LINC00853, PIAS1, FRRS1, PGBD1,
HIVEP1, CMTR1, ENSG00000269026, TMTC3, MDN1, H6PD, EXD1, HMGCS1, TMEM182, EFNA3, CREBBP, SYMPK, NUP85, ZNF358, HMGB1, ATP6V1G2, OSCAR, LRRFIP2, NRM, CLUH, MRPL38, CDIPT, PLK3, MIR191, LINS1,
NPAT, ABCA17P, FBXO4, GYS1, EVI5L, RORC, CENPH, GUK1, MED10, VPS16, LMAN2, ZNF695, RAG1, SARAF, RIT1, CPEB2-DT, PRRC2B, HHATL, THYN1, SPAG16, UBR1, TXLNG, AP4B1, WDR74, ENSG00000249540,
PRDX6, ARRDC3, CIB4, ALG10, NFATC3, IL6ST-DT, ENSG00000272679, ZNF610, DERL1, LOC124901582, AC117394.2, VWA7, ALG8, EEF1AKMT2, DST, MKLN1, CEP95, APIP, CFAP52, MIOS, CTPS1, PSMC2, CDCA4, CCDC34, CTNNB1,
LOC105372430, CIBAR1-DT, ENSG00000105889, ERCC6, ENSG00000203709, SETMAR, ZNF337, TPRA1, KLHL42, RCCD1, AC064801.1, SART1, NRAV, ENSG00000236200, GSK3A, GPT, NECTIN2, CADM1, ATP6V1H, PHKG2, UBE2V1P4, ENSG00000229388, APOA1, NEURL3, ZNF397,
AP001972.4, EEF1AKMT3, TARS2, TMTC2, AC011445.2, GOLGA7B-DT, CEBPG, ARFIP2, NDUFB10, SLC36A1, VTN, VPS72, LSS, LTB4R2, EXOC1, CCDC127, ZNF500, KCTD5, NSG2, ZNF391, OST4, SLC35B2, CMTM8, GBF1, DNAAF4,
Z82244.2, COPS7A, PHOSPHO1, SSR1, CCDC106, FMNL2, CCDC92B, CUEDC1, SUGP2, THAP7-AS1, MRPL57, TMEM98, GPATCH2, LOC105370532, CABP1-DT, RALB, AC067750.1, NME1-NME2, SCMH1-DT, CEP83-DT, ENSG00000279742, PEX5L, ARID1B, ATIC, SCTR-AS1,
GABARAPL1, RBM19, MLF2, NRAS, MIPEPP3, SIAH2, CDC37L1, DNAJB4, MRPL49, PDP2, RECQL4, PHF5A, RRP7BP, ACTR8, AC087239.1, AC026191.1, LZTS2, LTV1, NR1D1, CDR2, STK16, GALE, CTNS, METTL4, SIRT6,
CCT5, TMEM64, PRKACA, ASH1L, TSFM, TCAM1P, ENSG00000261029, CSRP2, LINC03011, SNAP47, MND1, SERF2, PLEKHO2, KRABD3, CNNM3, FABP5P3, BRME1, AP003068.1, NDUFC2-KCTD14, SNORD60, TRIP11, EMC3, C1orf105, ARMC9, LMNTD2,
KCTD20, MRPL1, HS3ST3B1, NET1, ZC3H11A, GOLGA5, SHBG, C1D, ENSG00000213204, GSTK1, EXOC5, ENSG00000261431, HMGN1, G3BP2, OXSR1, ZNF66, DENR, LOC105372705, ENSG00000223935, BCS1L, LUC7L, SRPRA, RSBN1L, PPOX, MAPRE2,
CEMIP2, C18orf54, SLC2A9, SLC25A4, ST3GAL4, NPC1, YJU2, TAF12, PIGQ, PRRT3-AS1, B2M, ENSG00000258101, DNLZ, NFE2L1, GTF2H3, TIMM22, NOM1, ENSG00000272762, ORC1, AC099508.1, LINC01843, METTL3, AC016526.4, SPAG8, LINC02210,
SRSF5, DDX19A-DT, RMND1, AARS2, DGAT2-DT, POLR3C, ISM2, RASIP1, C19orf47, SDHA, ZBTB44, TTC9C, COX19, PLCG1, LYAR, ING1, MARCHF6-DT, ENSG00000267001, APP, AC068831.6, TEAD4, PTPRK, ENSG00000228265, PDE4C, ARSK,
KCNK12, AL008718.2, WDFY1, PPP1R3G, NCDN, ZNF565, DNAJC1, STK17A, CD101-AS1, CNTNAP1, ENSG00000257800, LINC01278, PCNX4, SURF2, EMG1, ENSG00000259867, NAA60, SPPL3, ENTPD7, EPHA2, MOGAT3, FAM86C1P, SLC9B1, UBA1, MRPS15,
THOC5, ENSG00000250244, ZNF763, MIR548AW, ZKSCAN1, HNRNPUL2, CHEK1, LRRC49, LOX, ENSG00000260608, NECTIN1, USP37, UBAC1, SLC60A1, SNORA78, AC073957.1, HMGA1, RPS15, EMC8, XPOTP1, EOLA1-DT, ADPRHL1, CDK5R1, ENSG00000215110, AMIGO1,
EDC3, SMC3, UBA5, B4GALT5, CYC1, KIF15, PELP1, AP000936.1, MRM1, PARN, PINK1, SBDSP1, NPLOC4, RPS29, PHKB, MIR3180-4, BMPR1A, TRIM36, ENSG00000272269, CBX2, ENSG00000269646, EMC1-AS1, TULP3, ZNF606, GEMIN2,
RNU7-27P, UTP25, ZXDC, ENSG00000229947, CLK2, PROS1, PLD3, LINC01275, ACAD9, ENSG00000263307, AC111182.1, DDX19B, TRIM69, GCN1, HNRNPD, IFIT5, ENSG00000254854, TLE5, H4C2, HSPH1, LOC100505985, LINC00327, RWDD3-DT, ENSG00000235280, ABCF2,
FBXO8, GFM1, FAM222A-AS1, TUBB4B, ENSG00000280671, TMEM223, VAMP4, SEH1L, GABPB1, DEAF1, GEMIN8, TMC7, TBC1D12, AC100778.3, ACO2, NAA80, POLR2I, DNAJC3, ENSG00000263934, USP2-AS1, CSPP1, KCNQ1OT1, ENSG00000228782, SS18L1, SCNN1G,
NME4, POU3F1, COX4I1, ATP7A, TERLR1, PKD1P6, ZNF410, PLEKHG4, ENSG00000224157, AL627171.1, ESPNL, SLC26A2, PRPF31, PPP1R8, RPL15, MFSD11, HCCS, FKTN, MPG, TMEM179, ENO3, SLC25A30, PGLS-DT, TTLL1, PPARGC1A,
ITFG2-AS1, SNRPB, ZNF664, SQLE-DT, LINC01770, RAP2C-AS1, SAYSD1, EFHC1, UBTD1, TLE4, AHCYL1, VIRMA, TCEA2, IL6R, CFAP263, PRKRIP1, SET, MBD1, ZNF143, PIK3R3, JUND, CASZ1, MYL11, BSCL2
